Gene list: SENP3
Species: Homo sapiens
Database: Harmonizome dataset NURSA Protein-Protein Interactions
Description: SUMO1/sentrin/SMT3 specific peptidase 3. The reversible posttranslational modification of proteins by the addition of small ubiquitin-like SUMO proteins (see SUMO1; MIM 601912) is required for numerous biologic processes. SUMO-specific proteases, such as SENP3, are responsible for the initial processing of SUMO precursors to generate a C-terminal diglycine motif required for the conjugation reaction. They also have isopeptidase activity for the removal of SUMO from high molecular mass SUMO conjugates (Di Bacco et al., 2006 [PubMed 16738315]).[supplied by OMIM, Jun 2009] (NCBI Entrez Gene Database, 26168)
Link: http://www.ncbi.nlm.nih.gov/gene/26168
Set type: interacting protein
Association: protein-protein associations by co-occurrence of proteins in complexes recovered using IP-MS
Measurement: protein complex by immuno-precipitation followed by mass spectrometry

Genes (2):
- HMBOX1 (homeobox containing 1)
- PELP1 (proline, glutamate and leucine rich protein 1)
